# thin external granule cell layer

Organism: Mus musculus
Source: Mouse Genome Informatics, Mammalian Phenotype annotations of single-gene genotypes

reduced thickness of the transient layer of the cerebellar cortex present during development which is composed of dividing and migrating granule cells

Genes whose perturbation gives this phenotype (16):
- stu (stumbler): stu/stu PMID:7225892
- Marveld1 (MARVEL (membrane-associating) domain containing 1): Marveld1<tm1.2Liy>/Marveld1<tm1.2Liy> PMID:30250269
- Grid2 (glutamate receptor, ionotropic, delta 2): Grid2<Lc>/Grid2<ho-Nancy> PMID:12628171
- Cxcl12 (C-X-C motif chemokine ligand 12): Cxcl12<tm1Tng>/Cxcl12<tm1Tng> PMID:9689100
- Cbll: Cbll<Tg(Alb-KL)7-2Mhos>/Cbll<Tg(Alb-KL)7-2Mhos> PMID:16039563
- Cxcr4 (C-X-C motif chemokine receptor 4): Cxcr4<tm1Qma>/Cxcr4<tm1Qma> PMID:9689100
- Lmnb2 (lamin B2): Lmnb2<tm1Ccof>/Lmnb2<tm1Ccof> PMID:20145110
- Acp2 (acid phosphatase 2, lysosomal): Acp2<nax>/Acp2<nax> PMID:15503243
- Gpr37l1 (G protein-coupled receptor 37-like 1): Gpr37l1<tm1.2Gtva>/Gpr37l1<tm1.2Gtva> PMID:24062445
- Ccnd2 (cyclin D2): Ccnd2<tm1Wbg>/Ccnd2<tm1Wbg> PMID:10101126
- Inpp4a (inositol polyphosphate-4-phosphatase, type I): Inpp4a<wbl>/Inpp4a<wbl> PMID:11683991
- Gli2 (GLI-Kruppel family member GLI2): Gli2<tm1Alj>/Gli2<tm1Alj> PMID:15496441; Gli2<tm6.1Alj>/Gli2<tm6.1Alj> PMID:16571625; Gli2<tm1Alj>/Gli2<tm6.1Alj> PMID:16571625
- Rpl27a (ribosomal protein L27A): Rpl27a<Sfa>/Rpl27a<+> PMID:21674502
- Ugt1a2 (UDP glucuronosyltransferase 1 family, polypeptide A2): Ugt1<tm1.1Afmu>/Ugt1<tm1.1Afmu> PMID:22094718; Ugt1<tm1.1Afmu>/Ugt1<tm1.1Afmu> PMID:25062689
- mea (meander tail): mea/mea PMID:8292822
- En2 (engrailed 2): En2<tm1Alj>/En2<tm1Alj> PMID:7909289

Identifier: MP:0000873
Synonyms: thin EGL; thin external germinal layer; thin external granule layer
Parent terms: is a abnormal cerebellum external granule cell layer morphology
